# radial spoke assembly

Organism: Canis lupus familiaris
Source: Gene Ontology annotations
Aspect: biological process
Evidence codes: IEA electronic annotation

The aggregation, arrangement and bonding together of a set of components to form the radial spoke, a protein complex that links the outer microtubule doublet of the ciliary or flagellum axoneme with the sheath that surrounds the central pair of microtubules.

Genes annotated directly (2):
- LRRC23 (leucine rich repeat containing 23): involved in, IEA
- RSPH9 (radial spoke head component 9): involved in, IEA

Identifier: GO:0062177
Parent terms: is a protein-containing complex assembly; part of axoneme assembly
